Organism: Homo sapiens
Source: TransmiR v3, ChIP-seq

Level 1: binding at a predicted promoter (2):
- hsa-mir-12136
- hsa-mir-612

Transcription factor: ZNF57 (zinc finger protein 57)
